Organism: Homo sapiens
Source: miEAA, miRTarBase mature

microRNAs (3):
hsa-miR-185-5p hsa-miR-320a-3p hsa-miR-424-5p

microRNA set: ANKHD1
